Gene list: abnormality of the chin
Species: Homo sapiens
Database: Harmonizome dataset HPO Gene-Disease Associations
Description: An abnormality of the chin, i.e., of the inferior portion of the face lying inferior to the lower lip and including the central prominence of the lower jaw. (Human Phenotype Ontology, HP_0000306)
Link: http://compbio.charite.de/hpoweb/showterm?id=HP:0000306
Set type: phenotype
Association: gene-phenotype associations by mapping disease genes to disease phenotypes
Measurement: association by data aggregation

Genes (150):
- MEF2C (myocyte enhancer factor 2C)
- CRKL (CRK like proto-oncogene, adaptor protein)
- CHD7 (chromodomain helicase DNA binding protein 7)
- PTCH1 (patched 1)
- SEMA3E (semaphorin 3E)
- NFIX (nuclear factor I X)
- RAF1 (Raf-1 proto-oncogene, serine/threonine kinase)
- GPC3 (glypican 3)
- BSCL2 (BSCL2 lipid droplet biogenesis associated, seipin)
- OPHN1 (oligophrenin 1)
- SH3PXD2B (SH3 and PX domains 2B)
- TWIST1 (twist family bHLH transcription factor 1)
- CUL7 (cullin 7)
- MYH8 (myosin heavy chain 8)
- TNNI2 (troponin I2, fast skeletal type)
- TNFSF11 (TNF superfamily member 11)
- CHRNB1 (cholinergic receptor nicotinic beta 1 subunit)
- MECP2 (methyl-CpG binding protein 2)
- PRKAR1A (protein kinase cAMP-dependent type I regulatory subunit alpha)
- GLB1 (galactosidase beta 1)
- INSR (insulin receptor)
- FGFR1 (fibroblast growth factor receptor 1)
- ELN (elastin)
- PTPN11 (protein tyrosine phosphatase non-receptor type 11)
- BAZ1B (bromodomain adjacent to zinc finger domain 1B)
- UPF3B (UPF3B regulator of nonsense mediated mRNA decay)
- TRPS1 (transcriptional repressor GATA binding 1)
- BCR (BCR activator of RhoGEF and GTPase)
- PTF1A (pancreas associated transcription factor 1a)
- ANKH (ANKH inorganic pyrophosphate transport regulator)
- ITCH (itchy E3 ubiquitin protein ligase)
- AGA (aspartylglucosaminidase)
- PYCR1 (pyrroline-5-carboxylate reductase 1)
- LRP4 (LDL receptor related protein 4)
- UBE3A (ubiquitin protein ligase E3A)
- ERF (ETS2 repressor factor)
- KIF11 (kinesin family member 11)
- KPTN (kaptin, actin binding protein)
- CAMTA1 (calmodulin binding transcription activator 1)
- FGFR2 (fibroblast growth factor receptor 2)
- AGPAT2 (1-acylglycerol-3-phosphate O-acyltransferase 2)
- DNM1L (dynamin 1L)
- AIP (AHR interacting HSP90 co-chaperone)
- SHANK3 (SH3 and multiple ankyrin repeat domains 3)
- RAPSN (receptor associated protein of the synapse)
- SMS (spermine synthase)
- PTDSS1 (phosphatidylserine synthase 1)
- RPS6KA3 (ribosomal protein S6 kinase A3)
- PIEZO2 (piezo type mechanosensitive ion channel component 2)
- ZBTB24 (zinc finger and BTB domain containing 24)
- FLII (FLII actin remodeling protein)
- MAPK1 (mitogen-activated protein kinase 1)
- DST (dystonin)
- MAN1B1 (mannosidase alpha class 1B member 1)
- AP1S2 (adaptor related protein complex 1 subunit sigma 2)
- MYH3 (myosin heavy chain 3)
- EZH2 (enhancer of zeste 2 polycomb repressive complex 2 subunit)
- CHRNG (cholinergic receptor nicotinic gamma subunit)
- NHS (NHS actin remodeling regulator)
- DEAF1 (DEAF1 transcription factor)
- PORCN (porcupine O-acyltransferase)
- KCTD1 (potassium channel tetramerization domain containing 1)
- ACAN (aggrecan)
- OBSL1 (obscurin like cytoskeletal adaptor 1)
- ANTXR1 (ANTXR cell adhesion molecule 1)
- CLIP2 (CAP-Gly domain containing linker protein 2)
- GALNS (galactosamine (N-acetyl)-6-sulfatase)
- CDKL5 (cyclin dependent kinase like 5)
- PDE4D (phosphodiesterase 4D)
- SMAD4 (SMAD family member 4)
- PTEN (phosphatase and tensin homolog)
- PTH1R (parathyroid hormone 1 receptor)
- NSUN2 (NOP2/Sun RNA methyltransferase 2)
- CHRNE (cholinergic receptor nicotinic epsilon subunit)
- HDAC8 (histone deacetylase 8)
- FOS (Fos proto-oncogene, AP-1 transcription factor subunit)
- AP4E1 (adaptor related protein complex 4 subunit epsilon 1)
- GPC4 (glypican 4)
- PIGV (phosphatidylinositol glycan anchor biosynthesis class V)
- KCNAB2 (potassium voltage-gated channel subfamily A regulatory beta subunit 2)
- SNRPN (small nuclear ribonucleoprotein polypeptide N)
- ACTB (actin beta)
- TGFB1 (transforming growth factor beta 1)
- ACTG1 (actin gamma 1)
- MUSK (muscle associated receptor tyrosine kinase)
- PTCH2 (patched 2)
- TBL2 (transducin beta like 2)
- EHMT1 (euchromatic histone lysine methyltransferase 1)
- ERCC8 (ERCC excision repair 8, CSA ubiquitin ligase complex subunit)
- LIMK1 (LIM domain kinase 1)
- CAV1 (caveolin 1)
- GJA1 (gap junction protein alpha 1)
- OCA2 (OCA2 melanosomal transmembrane protein)
- ANKRD11 (ankyrin repeat domain 11)
- GNPTAB (N-acetylglucosamine-1-phosphate transferase subunits alpha and beta)
- FLNA (filamin A)
- GTF2IRD1 (GTF2I repeat domain containing 1)
- KANSL1 (KAT8 regulatory NSL complex subunit 1)
- ATP10A (ATPase phospholipid transporting 10A (putative))
- CYFIP1 (cytoplasmic FMR1 interacting protein 1)
- EDA (ectodysplasin A)
- SLC6A8 (solute carrier family 6 member 8)
- SOST (sclerostin)
- TWIST2 (twist family bHLH transcription factor 2)
- CCDC8 (coiled-coil domain containing 8 subunit of 3M complex)
- NSD1 (nuclear receptor binding SET domain protein 1)
- PAX3 (paired box 3)
- RAI1 (retinoic acid induced 1)
- TAFAZZIN (tafazzin, phospholipid-lysophospholipid transacylase)
- PRDM16 (PR/SET domain 16)
- SUFU (SUFU negative regulator of hedgehog signaling)
- FGF3 (fibroblast growth factor 3)
- LRP5 (LDL receptor related protein 5)
- KDM5C (lysine demethylase 5C)
- COX7B (cytochrome c oxidase subunit 7B)
- TUBGCP6 (tubulin gamma complex component 6)
- SNX3 (sorting nexin 3)
- MAN2B1 (mannosidase alpha class 2B member 1)
- KIFBP (kinesin family binding protein)
- ERCC6 (ERCC excision repair 6, chromatin remodeling factor)
- FOXG1 (forkhead box G1)
- POC1A (POC1 centriolar protein A)
- RECQL4 (RecQ like helicase 4)
- GORAB (golgin, RAB6 interacting)
- DYM (dymeclin)
- IDUA (alpha-L-iduronidase)
- TPM2 (tropomyosin 2)
- TNNT3 (troponin T3, fast skeletal type)
- ZEB2 (zinc finger E-box binding homeobox 2)
- PQBP1 (polyglutamine binding protein 1)
- GTF2I (general transcription factor IIi)
- SLC9A6 (solute carrier family 9 member A6)
- HERC2 (HECT and RLD domain containing E3 ubiquitin protein ligase 2)
- HNF1B (HNF1 homeobox B)
- MBD5 (methyl-CpG binding domain protein 5)
- SKI (SKI proto-oncogene)
- CA2 (carbonic anhydrase 2)
- FAM20C (FAM20C golgi associated secretory pathway kinase)
- GNAS (GNAS complex locus)
- GABRD (gamma-aminobutyric acid type A receptor subunit delta)
- FMR1 (fragile X messenger ribonucleoprotein 1)
- OCRL (OCRL inositol polyphosphate-5-phosphatase)
- IL1RAPL1 (interleukin 1 receptor accessory protein like 1)
- MEIS2 (Meis homeobox 2)
- RFC2 (replication factor C subunit 2)
- AP4M1 (adaptor related protein complex 4 subunit mu 1)
- TBC1D7 (TBC1 domain family member 7)
- HRAS (HRas proto-oncogene, GTPase)
- PIK3R1 (phosphoinositide-3-kinase regulatory subunit 1)
- TBX22 (T-box transcription factor 22)
